ZBTB49 (zinc finger and BTB domain containing 49)
Homo sapiens, ChIP-Atlas target genes

Method: ChIP-seq peaks within 1 kb of the transcription start site, averaged over public experiments; at most 1,000 genes are listed

Genes ranked by mean peak score (1000):
NPAS4, XKR7, IQSEC3, GLRA1, HTR5A, MTRNR2L2, CELSR3, EPHA10, GALM, L1CAM, TBL1X, MTRNR2L8, RAB37, CPLX2, SST, MAPK8IP2, CYB5R4, SCRT1, LHFPL5, OGDHL, CHGB, BARHL1, UNC80, CHGA, PTPRN,
ANK1, GRM1, STMN3, SVOP, SLC12A5, NPPB, VWC2L, HPCA, VGF, SNUPN, GRM2, NTSR2, PDE1C, MMP24, SCGN, SNAP25, PSMD9, HPD, GDAP1L1, GJA10, STX16, NRSN1, SRRM3, CRH, CCDC92B,
MRPL39, SLC39A3, H4C12, WDR74, KCNK12, HS3ST2, CLVS1, RANBP3, KCNH6, CPNE9, NDUFAF5, ESF1, AAR2, TMEM181, PEX3, ADAT2, INTS12, GSTCD, NUBP1, ANKRD17, GPR6, GPR78, TMEM242, SEZ6, HES3,
MARCHF4, AP3B2, SCAMP5, SCRT2, OPRM1, CHRM4, SCFD1, PGBD5, PCNA, MRPL58, NME1-NME2, NME1, MRPL44, WASHC2C, IPO4, CDK5RAP1, CHRNB2, KANSL3, DPY19L4, DDX1, CASC3, SNRPB2, TACO1, KDM3A, RPS7,
KLF11, TOP3B, NUF2, NMS, CCAR2, MRPL45, KCNH4, POLR2J3, ZNFX1, NDUFAF1, USP14, MNAT1, CPQ, PIK3R3, SEZ6L2, FRA10AC1, ASPHD1, RABGGTB, DNAJC6, HECTD1, MFF, OPA1, EVI5, WTAP, SOD2,
GCFC2, H4C3, COPS7B, GRIA2, PSMD3, TMEM121B, PRMT5, HEMK2, TMEM179, SNRPB, SLC44A1, AGK, FAM227B, DTWD1, DTD2, ANKRD36C, LDAH, GBA1, MRPS35, WDR36, MRPS18C, HELQ, CCNC, TRDMT1, MRPS31,
DHRS2, CETN3, UBOX5, FASTKD5, LUC7L2, FMC1-LUC7L2, FMC1, PET117, KAT14, UNC13A, NDUFS3, KBTBD4, GTF3C3, GTF2H2C_2, GTF2H2, SF3B6, FAM228B, SLC25A21, MTF2, NOL7, RSRP1, H4C15, H4C14, SYNJ1, NUP107,
MRPL21, IGHMBP2, EIF2B3, ANKRD36, ZNF165, SUPT7L, SLC4A1AP, RPH3A, DUS2, DDX28, S100A8, IFTAP, COX16, STAT3, YIF1A, FAM177A1, ALKBH3, SYP, IRF9, VPS33A, RFC1, KCNB1, DHDDS, RTEL1, MITD1,
HEATR5A, HSP90AB1, GPR158, RPTOR, MAT2A, ACSL6, TIGD1, EIF4E2, MED23, TPH2, RBBP5, E2F6, CTXN2, PLEKHM3, HRH3, BICDL1, ARL6IP1, PAXBP1, MARS1, ARHGAP9, SLC30A6, HDAC2, GTF3C5, ZCCHC7, RPL37A,
LEMD3, H4C4, ZNF843, RPL37, RABGGTA, GDAP1, GID8, DIDO1, SCG3, SRP19, SLC7A6OS, PRMT7, NOC3L, NAA20, HDAC4, GOSR1, CFL2, ZSCAN9, TUBD1, TM9SF4, RPS6KB1, PTPRS, C19orf53, NEURL2, H4C2,
CTSA, NOP16, HIGD2A, TCP11L2, RAB5IF, COMMD1, CCT4, H1-4, TUBGCP3, CWC25, PAQR4, NGDN, H2BC17, H2AC17, DMAP1, CPNE4, POLR3E, CDK12, NET1, SMARCD2, SEC23A, VPS25, TTI2, TSC1, GFI1B,
DCP1A, NDUFS7, DCAF10, USP17L5, USP17L30, USP17L29, USP17L28, USP17L27, USP17L26, USP17L25, USP17L24, TMEM41A, BTG1, POLE4, H1-2, BMS1, TEX2, DNMT3A, DDX19A, AARS2, C10orf88, UTP11, TMEM101, AP3S2, TRIM67,
RAD54L2, CD300LG, WASHC2A, SNRNP200, NRL, ZC3H6, FANCD2, EIF3F, EDC4, TRIP4, DNER, TMA16, H3C3, DRAP1, CTNNB1, C11orf68, TEFM, RUNDC3A, ZNF205, SLC24A1, INTS14, IFT56, TRIAP1, CARMIL2, ABCA3,
GCA, CYP4F11, TMEM169, PECR, EIF3G, PTP4A2, NXF1, PIGL, FAAH, ANP32E, STAT6, SSBP1, NOL8, CENPP, TMEM68, TGS1, RPL28, PRDX1, ZFYVE27, UBE2Z, TOB1, ERCC6L2, CHD8, RBM45, SRSF6,
ZNF292, YJU2, RPS20, RAD50, PCBP2, TBC1D19, SNF8, SLC6A5, SCG2, RNF130, PGRMC2, NHLRC1, H4C11, GOT2, MAPK8IP1, G6PC3, TMEM127, RRP15, LINGO1, CIAO1, SRSF5, SOS1, SIRT4, RBKS, MRPL53,
MEIS1, HBQ1, DPP10, DHX40, BABAM2, PRR3, GNL1, C8orf33, TSR3, GNPTG, DSTYK, DNAJC19, CENPA, AIP, TMEM230, LRRC59, FUS, ACTL6B, WDR24, MDP1, DNAJC2, IFT38, SSNA1, SRSF2, SLX1B,
SLX1A, RPL36, RDH12, MRPS15, MFSD11, GOSR2, CAPN10, BOLA2B, BOLA2, ANAPC2, SNRPC, PAQR7, GADD45A, CPPED1, ABCF1, XKR4, VRK2, TVP23B, SUGCT, MPLKIP, MED4, MBIP, MARCHF11, DUS1L, COMMD2,
CAPN7, AKAIN1, TM9SF1, SAR1B, PTGES3, PIGF, GPRC5B, DDX18, CRIPT, SLC45A4, NOL10, LRRC37A3, HNRNPH1, UGDH, TTLL4, TAF2, STX18, LTV1, KATNA1, EDEM2, ZBTB45, POLDIP3, MIA2, H2BC8, H2AC8,
GALK2, COPS2, CCDC174, ACSL3, SDCBP2, RPL35, PPAN-P2RY11, PPAN, PCID2, CUL4A, ARPC5L, WDR43, TATDN3, NSL1, KRABD2, HMGCR, H2AC19, H2AC18, TSPAN10, SCP2, RPL32, RIF1, NPLOC4, LATS1, DPP8,
AGMAT, RPS3A, RPL5, PMPCB, NUP214, NOP14, NEK2, MEMO1, GRK4, ZMYM6, TM2D1, NT5DC1, NDUFC2-KCTD14, NDUFC2, MYH7B, HEXIM1, GSS, CFAP410, CCZ1B, USP30, MRPL35, MPZL3, MED15, MCOLN1, LSM5,
FAM163B, ATP6V1B2, ANKRD34C, TTI1, SMG8, RPRD1B, PNO1, IMP4, GPR137, CDIP1, VMA22, WDR48, SCN11A, RPS6, DHRS4, BRWD1, ATF2, ZBTB4, TANK, PRKDC, POLR2A, POLR1F, MRPL40, MCM4, HIRA,
TMEM14B, SLC38A2, ROMO1, NFS1, MRM3, GLOD4, ZNF23, XKR9, SRSF1, METTL9, LACTB2, ITPR1, INTS5, DRG2, CSTF1, CLK1, AURKA, ABT1, ZC3HC1, TRMT61B, TPRKB, SF3A3, SAYSD1, RPS15, PMVK,
PLS1, GPATCH3, GINS1, ANKHD1-EIF4EBP3, ANKHD1, ZNF212, RPS27, POLR3B, IDH3B, COG7, ZNRF2, TMEM208, TIMM22, SCGB1C2, RPL13A, FBXL9P, LOC112694756, LAPTM4A, ITGB3BP, HIKESHI, EFCAB7, BRF2, AP1G1, VEZT, SCAPER,
RBL1, PTCD3, POLR1A, NDUFS4, KDM8, H3C2, FNBP4, FGD6, EXOC2, UBR2, SDC4, RBM28, PLAG1, MRPL10, LRRC46, LPIN3, COL6A1, CHUK, CHCHD7, CBFA2T2, TSEN15, SCN2A, ODC1, NDUFA12, CCDC83,
ALG10, ZNF721, VPS4A, VPS29, SGCE, RPL31, RAD9B, PTPN4, PIGG, PEG10, MTIF2, KDM1A, HOXB13, TSLIG3B, EEF1AKMT4-ECE2, EEF1AKMT4, DCAF8, XTBD1, CCNL1, ALG3, ZNF274, TRAPPC8, SPATC1L, OXA1L, AATF,
SMIM26, POLR2C, OSGEPL1, NPDC1, MPV17, ITFG2, IPO11, FOXQ1, CKMT1B, ANAPC1, ZNF638, USPL1, TRMO, TMEM106B, THOC3, PRPF40A, MRPL27, MMADHC, LGALS3BP, HMGB1, FAM76B, FAM53C, ZBED8L, EME1, CEP57,
CDC25C, VPS50, TMEM186, SF3B3, RMND5A, PMM2, MTLN, METTL3, LOC389831, INO80C, HEPACAM2, CPSF1, COG4, ZNF317, TK1, TCFL5, TASP1, SHLD2, NUP153, NUDT13, MRPS9, MARCHF7, INTS6, HUS1, GLUD1,
VPS72, UGT2B10, TOMM5, THAP1, RPL10A, KCNIP2, ARPP19, WDPCP, UBE2D3, TMBIM4, SUMO1, SMG7, NUFIP2, NSA2, NFE2L2, MRPS34, MRPS23, MDH1, LRIG1, GFM2, FMNL3, FIGLA, FCF1, EME2, EIF2B5,
BUB1B, AREL1, AKR1C1, WFDC3, THAP7, THADA, RPS13, PSMA1, PNP, NEU1, KNL1, KAT5, GORASP2, DRG1, DNTTIP1, DCLRE1C, CHCHD2, CCDC88A, CALM2, ATXN2L, ACTR3, UQCC1, TRIM27, SPDYE14, SPDYE10,
SGTA, RANBP6, PPARD, PODXL2, PMS2, PHLDB3, MRPS18B, INO80B, HEXA, FTL, EIF4G2, DYNC1I2, AIMP2, ACYP2, WDR75, VSX1, SUMF1, SGF29, RPL22L1, RPL13, RAMAC, NUFIP1, MRPL1, GPALPP1, EIF4A3,
TTC4, TSFM, TRAF7, TOB2, TINF2, RNASEH1, PDE6D, PBLD, HNRNPH3, HINT3, CHMP3, CCDC66, ZNG1F, ZNG1E, ZNG1C, ANKRD2, ALMS1, DYNLT2, SPOCD1, SOD1, SLC35F5, SLC25A36, RTN2, PNN, PARL,
NOC4L, KCNC3, GTPBP8, ERMARD, DDX51, CDCA7, ZNF549, YARS1, TXNDC9, TMEM170A, TAPBPL, SMARCAL1, S100PBP, RPS12, RPL38, RHOB, NAT10, MOB4, KIN, FOXJ3, EIF5B, ATP5F1C, ZNF709, VPS52, VAMP4,
TAGAP, RPS18, PSMC5, MAPKAPK5, HNRNPC, HINFP, FTSJ3, EDC3, DNAJC11, C6orf89, C17orf75, CSTPP1, ATIC, APOA2, VTA1, UFC1, TOX4, SF3B5, SEC22B, RAB2B, PUS1, PPIG, NMBR, FBLL1, ECSIT,
BOD1L1, ZNF461, TTL, TIMMDC1, SLC35A3, SLBP, RPL19, PDAP1, NOB1, MTBP, MRPL13, MKS1, DPH1, DHRS4L2, CDC16, BUD31, ATXN1L, TVP23C, TMEM167B, SPNS1, SMAD5, SDR39U1, PSMF1, PPID, PINX1,
NSG2, NSFL1C, NHEJ1, NEK9, MTR, MRPS24, MRPS17, LAMTOR5, ID2, GPR85, FEM1C, FBXO33, CDK5RAP3, HAPSTR1, AOC2, YAE1, TRAF6, TMEM18, SRFBP1, RPP40, RPP21, RAG1, PSMA6, PPP1R11, PFDN4,
PBK, NOLC1, HNRNPAB, H3C4, SACK1D, FABP1, EXOSC6, EXD2, DCUN1D5, DCAF11, CBLB, ASNSD1, ASDURF, AK2, ZFP1, ZC3H15, TMEM259, SRSF7, SLC25A26, PSMB5, NDUFAF3, MRPL20, MAPK14, KPNA5, FANCL,
DALRD3, CUL9, AGFG1, ACP6, AASDH, UFL1, TDP2, TBL3, SUV39H2, NLE1, NDUFB5, NUCLEOLIN, MRPL47, MRPL19, LONP2, LEMD2, KRR1, GTF2H5, GDF15, BLOC1S5, ACOT13, ABCC11, ZNF622, ZNF528, ZNF337,
ZNF169, SMARCE1, SCNM1, POTEF, PAFAH2, NANP, MST1, LYSMD1, HPS5, GTF2H3, GTF2H1, GAPDH, EIF2B1, ECHDC2, CSKMT, COX10, C11orf98, AP3S1, AMD1, ALKBH2, AGGF1, STEAP2, RTF2, RPS27A, PHYHIPL,
MIPOL1, MAP3K4, KLHL20, FAM120B, DNAJC27, CRNKL1, CLHC1, CFAP61, CCDC59, BNIP1, AQR, ZNF714, ZNF501, TRAPPC6B, TMX4, SREK1IP1, SNX17, RRN3, MTMR9, LCMT2, KPNB1, FEM1B, EIF2B4, EEF1A1, CWC27,
MTRFR, BRMS1L, MAPDA, TMEM198, STAT1, PSMD7, PPT2, KMT2D, ID1, EZH1, EPM2A, EID2B, EEF1AKMT1, E2F3, CHPF, ABHD12, ZNF442, TEX14, SNRNP25, RPLP0, RAD51C, POLR3K, PMPCA, PELO, NGEF
